Organism: Homo sapiens
Source: Enrichr library lncHUB lncRNA Co-Expression
Set type: genes whose expression correlates most with the named gene across public RNA-seq samples
Resource: https://amp.pharm.mssm.edu/lnchub/

Genes (100):
- ABCA8 (ATP binding cassette subfamily A member 8)
- ABCD2 (ATP binding cassette subfamily D member 2)
- ACACB (acetyl-CoA carboxylase beta)
- ACVR1C (activin A receptor type 1C)
- ADIPOQ (adiponectin, C1Q and collagen domain containing)
- AGRP (agouti related neuropeptide)
- AKR1B1 (aldo-keto reductase family 1 member B)
- ALAS1 (5'-aminolevulinate synthase 1)
- AMHR2 (anti-Mullerian hormone receptor type 2)
- ANKDD1A (ankyrin repeat and death domain containing 1A)
- AOC3 (amine oxidase copper containing 3)
- AQP7 (aquaporin 7)
- AS3MT (arsenite methyltransferase)
- ASH2L (ASH2 like, histone lysine methyltransferase complex subunit)
- BORCS7-ASMT (BORCS7-ASMT readthrough (NMD candidate))
- C14orf180 (chromosome 14 open reading frame 180)
- C2CD2 (C2 calcium dependent domain containing 2)
- CCDC69 (coiled-coil domain containing 69)
- CD300LG (CD300 molecule like family member g)
- CD36 (CD36 molecule (CD36 blood group))
- CIDEA (cell death inducing DFFA like effector a)
- CIDEC (cell death inducing DFFA like effector c)
- CIMIP2B (ciliary microtubule inner protein 2B)
- CYP11A1 (cytochrome P450 family 11 subfamily A member 1)
- CYP11B1 (cytochrome P450 family 11 subfamily B member 1)
- CYP11B2 (cytochrome P450 family 11 subfamily B member 2)
- CYP17A1 (cytochrome P450 family 17 subfamily A member 1)
- CYP21A2 (cytochrome P450 family 21 subfamily A member 2)
- DDR2 (discoidin domain receptor tyrosine kinase 2)
- DGAT2 (diacylglycerol O-acyltransferase 2)
- DHCR24 (24-dehydrocholesterol reductase)
- ECHDC3 (enoyl-CoA hydratase domain containing 3)
- ECM2 (extracellular matrix protein 2)
- ELMOD3 (ELMO domain containing 3)
- ELP1 (elongator acetyltransferase complex subunit 1)
- FABP4 (fatty acid binding protein 4)
- FATE1 (fetal and adult testis expressed 1)
- FDX1 (ferredoxin 1)
- FDXR (ferredoxin reductase)
- FOXO4 (forkhead box O4)
- GPAM (glycerol-3-phosphate acyltransferase, mitochondrial)
- GPD1 (glycerol-3-phosphate dehydrogenase 1)
- GRAMD1B (GRAM domain containing 1B)
- GSTA3 (glutathione S-transferase alpha 3)
- GSTA4 (glutathione S-transferase alpha 4)
- GYG2 (glycogenin 2)
- HSD3B2 (hydroxy-delta-5-steroid dehydrogenase, 3 beta- and steroid delta-isomerase 2)
- INHA (inhibin subunit alpha)
- JAZF1 (JAZF zinc finger 1)
- KCNIP2 (potassium voltage-gated channel interacting protein 2)
- KCNK3 (potassium two pore domain channel subfamily K member 3)
- KLHDC8B (kelch domain containing 8B)
- LEP (leptin)
- LGALS12 (galectin 12)
- LILRB5 (leukocyte immunoglobulin like receptor B5)
- LIPE (lipase E, hormone sensitive type)
- LONP1 (lon peptidase 1, mitochondrial)
- LPL (lipoprotein lipase)
- LYVE1 (lymphatic vessel endothelial hyaluronan receptor 1)
- MAP3K15 (mitogen-activated protein kinase kinase kinase 15)
- MC2R (melanocortin 2 receptor)
- MGARP (mitochondria localized glutamic acid rich protein)
- MMD (monocyte to macrophage differentiation associated)
- MRAP (melanocortin 2 receptor accessory protein)
- MYZAP (myocardial zonula adherens protein)
- NDN (necdin, MAGE family member)
- NGEF (neuronal guanine nucleotide exchange factor)
- NIPSNAP3B (nipsnap homolog 3B)
- NR5A1 (nuclear receptor subfamily 5 group A member 1)
- NRK (Nik related kinase)
- OPN4 (opsin 4)
- PALMD (palmdelphin)
- PAPSS2 (3'-phosphoadenosine 5'-phosphosulfate synthase 2)
- PCOLCE2 (procollagen C-endopeptidase enhancer 2)
- PEG3 (paternally expressed 3)
- PEX3 (peroxisomal biogenesis factor 3)
- PLIN1 (perilipin 1)
- PLIN4 (perilipin 4)
- PNPLA2 (patatin like domain 2, triacylglycerol lipase)
- PRKACA (protein kinase cAMP-activated catalytic subunit alpha)
- PRKAR2B (protein kinase cAMP-dependent type II regulatory subunit beta)
- RMDN2 (regulator of microtubule dynamics 2)
- SCARB1 (scavenger receptor class B member 1)
- SERPINA5 (serpin family A member 5)
- SH3BP5 (SH3 domain binding protein 5)
- SIGLEC11 (sialic acid binding Ig like lectin 11)
- SLC19A3 (solute carrier family 19 member 3)
- SLC8B1 (solute carrier family 8 member B1)
- SOAT1 (sterol O-acyltransferase 1)
- SPMIP5 (sperm microtubule inner protein 5)
- STAR (steroidogenic acute regulatory protein)
- SULT2A1 (sulfotransferase family 2A member 1)
- SVEP1 (sushi, von Willebrand factor type A, EGF and pentraxin domain containing 1)
- TBXA2R (thromboxane A2 receptor)
- TGFBR3 (transforming growth factor beta receptor 3)
- TM7SF2 (transmembrane 7 superfamily member 2)
- TRARG1 (trafficking regulator of GLUT4 (SLC2A4) 1 (gene/pseudogene))
- URB1 (URB1 ribosome biogenesis factor)
- ZNF275 (zinc finger protein 275)
- ZNF836 (zinc finger protein 836)

Gene set: MRAP-AS1
